# megaloblastic anemia

Organism: Homo sapiens
Source: Harmonizome dataset HPO Gene-Disease Associations
Set type: phenotype
Association: gene-phenotype associations by mapping disease genes to disease phenotypes
Measurement: association by data aggregation

A macrocytic anemia that is characterized by inhibition of DNA synthesis during red blood cell production. (Human Disease Ontology, DOID_13382)

Genes (16):
AMN, CBLIF, CUBN, DHFR, FTCD, HPRT1, LMBRD1, MMACHC, MMADHC, MTR, MTRR, PHGDH, SLC19A2, SLC46A1, UMPS, WFS1

Link: http://compbio.charite.de/hpoweb/showterm?id=HP:0001889
